# pha

Organism: Homo sapiens
Source: Harmonizome dataset GeneRIF Biological Term Annotations
Set type: biological term
Association: gene-biological term associations from literature-supported statements describing functions of genes
Measurement: association by literature curation

Genes (7):
- ABCG2 (ATP binding cassette subfamily G member 2 (JR blood group))
- CXCL8 (C-X-C motif chemokine ligand 8)
- IFNG (interferon gamma)
- IL1B (interleukin 1 beta)
- IL2RA (interleukin 2 receptor subunit alpha)
- POMC (proopiomelanocortin)
- TNF (tumor necrosis factor)
